# RNF207

Organism: Homo sapiens
Source: miEAA, NPInter precursor

microRNAs (2):
hsa-mir-148b hsa-mir-148a
